Organism: Homo sapiens
Source: Harmonizome dataset Pathway Commons Protein-Protein Interactions
Set type: interacting protein
Association: protein-protein associations from low-throughput or high-throughput protein-protein interaction data
Measurement: association by data aggregation

Genes (261):
AARD, ADGRV1, AIMP2, ALYREF, APC, APOBEC3C, ARHGEF17, ARHGEF2, AXIN1, AZU1, BACH1, BANF1, BBS9, CAMSAP2, CAMSAP3, CCDC77, CCNT1, CDC14A, CDC42EP1, CDK17, CELF1, CELF2, CGGBP1, CIRBP, CLASP2,
CMSS1, CNBP, CRCP, CROCC, CSNK1A1, CSNK1D, CSNK1E, CTNNA1, CTNNB1, CTSG, DDX21, DIAPH3, DNAJC9, DNM2, DR1, DRAP1, DYNLL2, EIF4G2, ELAVL1, ENKD1, ERI1, ERI2, FAM110B, FLII, FOXK1,
FRG1, FTSJ3, FYTTD1, G3BP1, G3BP2, GIPC1, GPATCH4, GRIA4, GRK5, GSK3B, GTF2I, H1-10, H1-2, H1-3, H1-4, H1-5, H2BC1, H4C6, HERC1, HIRA, HLTF, HMGA1, HMGB1, HMGB2, HMGB3,
HMMR, HNRNPA0, HNRNPAB, HNRNPC, HNRNPD, HNRNPDL, HNRNPF, HNRNPH1, HNRNPM, HNRNPR, HNRNPU, HNRNPUL1, HP1BP3, HSD17B4, HSP90AA1, HSPA1B, HSPA8, HSPB1, IGF2BP3, IQCB1, IQGAP3, KLHL40, LAGE3, LARS1, LIG3,
LRRFIP2, LYZ, MAGOH, MAP2, MATR3, MGME1, MNDA, MPG, MRPL53, MRRF, MSH2, MSH3, MSH6, MYBBP1A, MYH2, NABP2, NARF, NDUFA7, NOL8, NUCLEOLIN, OGT, OTUD4, PARP1, PCM1, PCMTD2,
PDCD7, PHF5A, PIMREG, PLEC, PNKP, POLA1, POLG, POLR1C, POLR2E, POLR3A, POLR3B, POLR3C, POLR3D, POLR3F, POLRMT, POU2F1, PPIB, PPIF, PPIH, PQBP1, PRKDC, PRPF3, PSIP1, PTBP1, PTBP2,
PTBP3, PUF60, PUM1, RALY, RB1CC1, RBM14, RBM28, RBM3, RBM4, RBMX, RECQL, REPIN1, RFC1, RFC2, RFC3, RFC4, RFC5, RFX5, RIDA, RNASE3, RNPC3, RPA1, RPA2, RPA3, RPL22,
RPL24, RPL31, RPL38, RPL4, RPS10, RPS11, RPS15A, RPS19, RPS24, RPS25, RPS26, RPS3, RPS4X, RPS6, RPS7, RPS8, RRBP1, RRP36, RSL1D1, SACK1D, SACK1H, SACS, SARNP, SATB1, SBDS,
SCN3A, SCP2, SET, SETX, SF3A1, SF3B1, SF3B2, SNRNP48, SNRPA1, SNRPB2, SNRPC, SNRPD2, SNRPD3, SNX3, SRP14, SRP9, SRPRB, SRRM1, SRSF2, SRSF3, SRSF5, SSB, SSBP1, STIP1, STX7,
SUB1, SUGP1, SUGP2, SUPT16H, TAF15, TARDBP, TCF20, TENT4A, TEX15, TFAM, TIMM13, TIMM44, TMEM33, TMTC2, TOP1, TRIM21, TRIM33, U2AF2, UBA52, UBC, UBE2I, UBQLN1, UNC45A, UPF1, USP10,
VIPAS39, VPS33B, XIRP1, XPC, XRCC1, XRCC5, XRCC6, YBX1, YWHAH, ZC3H11A, ZMAT5

Gene set: RBMS1
RNA binding motif, single stranded interacting protein 1. This gene encodes a member of a small family of proteins which bind single stranded DNA/RNA. These proteins are characterized by the presence of two sets of ribonucleoprotein consensus sequence (RNP-CS) that contain conserved motifs, RNP1 and RNP2, originally described in RNA binding proteins, and required for DNA binding. These proteins have been implicated in such diverse functions as DNA replication, gene transcription, cell cycle progression and apoptosis. Several transcript variants, resulting from alternative splicing and encoding different isoforms, have been described. A pseudogene for this locus is found on chromosome 12. [provided by RefSeq, Feb 2009] (NCBI Entrez Gene Database, 5937)
Link: http://www.ncbi.nlm.nih.gov/gene/5937
